# Familial benign flecked retina ORPHA:363989

Organism: Homo sapiens
Source: Enrichr library Orphanet Augmented 2021
Set type: genes associated with a disease
Resource: http://www.orphadata.org/

Genes (101):
GJA4, BHMT2, HSPB7, MGP, ABCA8, FCN3, NOTCH4, APOD, SEPTIN4, SPARCL1, ITGA8, FIBIN, A2M, APLNR, LYVE1, CD300LG, RGN, VSTM4, ASPN, MT1M, RANBP3L, HSPB2, GPIHBP1, HSPB6, CPXM2,
CD34, SLC6A1, PEBP4, C1QTNF5, FXYD1, SYNPO2, GALNT15, FMOD, PDGFRA, ARHGEF15, COX7A1, VWF, RHOJ, ADRA1A, ABCA6, SLCO2B1, GHR, MYOC, PLA2G4C, COX4I2, TDRD10, COLEC12, KCND3, MAOB, CCL14,
SORBS1, LMOD1, FMO2, PTGDS, GSTM5, PODN, AQP1, C6, JAM2, ACSM5, GGT5, PLA2G2A, HIF3A, RGS11, ADGRF5, HPR, FAM107A, FHL5, ELN, OR51E1, DPT, PEG3, ITIH5, HEPN1, C14orf180,
BGN, NUPR1, PLA2G5, CLEC14A, C7, ADGRL4, CRYAB, PRELP, ROBO4, IGF1, RAMP3, RD3L, ABCA9, AGT, CDH5, MASP1, C1S, ADAMTSL2, INMT, DCN, ATP1A2, ADH1B, OLFML1, CLEC3B, SCN7A,
RASL12
